AT3G12730 binding targets
Arabidopsis thaliana, Plant Cistrome DAP-seq (O'Malley et al. 2016)

Family: G2like
Product: Homeodomain-like superfamily protein
GEO sample: GSM1925312
Assay: DAP-seq on native, methylated leaf genomic DNA
Peaks: 134
Target rule: peak summit from 1,000 bp upstream to 200 bp downstream of the gene start

Genes with a peak near their start (52):
AT3G04650, NRAMP2, AT1G57720, AT4G00270, AT2G24380, THO1, AT5G12100, AT4G23900, AT4G33770, ASN3, AT2G28440, AT2G46140, ADF3, ENT7, MYR2, CAM5, SPX1, ALN, AT2G24580, AT1G10350, AT2G33550, AT5G03030, SQS1, SAMDC, NF-YA7,
AT5G20885, CHLM, AT2G24390, AT1G08310, AT3G04640, AT3G14205, AT4G17790, AT4G34630, AT5G44690, AT3G49725, EML1, PAP10, GH9A3, AT5G09570, AT2G15710, AT3G50320, AT3G04760, AT5G51780, PPCK2, TOPP6, AT2G01023, EIF4B2, AT3G02468, AT2G28430, AT1G03650,
AT4G13030, AT2G24370
